Relations of Homo sapiens CHCHD7 in curated interaction databases, through Pathway Commons

CHCHD7 interacts with APEX1 (BioGRID) [PMID 28986522]; MAPT (IntAct) [PMID 35063084]; RBPMS (IntAct/BioGRID) [PMID 27107012]; S100A6 (IntAct/BioGRID) [PMID 28514442, 33961781]; TNIP2 (BioGRID) [PMID 27609421]; ZRANB1 (BioGRID) [PMID 35944360].